# PELI3

Organism: Homo sapiens
Source: miEAA, NPInter mature

microRNAs (24):
hsa-miR-1255a, hsa-miR-1255b-5p, hsa-miR-16-1-3p, hsa-miR-1915-3p, hsa-miR-202-3p, hsa-miR-214-3p, hsa-miR-299-3p, hsa-miR-29a-3p, hsa-miR-3125, hsa-miR-3141, hsa-miR-345-5p, hsa-miR-365a-3p, hsa-miR-425-3p, hsa-miR-4253, hsa-miR-4293, hsa-miR-485-3p, hsa-miR-486-3p, hsa-miR-503-5p, hsa-miR-650, hsa-miR-744-3p, hsa-miR-761, hsa-miR-762, hsa-miR-877-3p, hsa-miR-885-3p
